FLI1 27457419 Chip-Seq LIVER Mouse
Mus musculus, Enrichr library ChEA 2022

Study: PMID:27457419
Set type: target genes near binding peaks of a transcription factor in ChIP experiments
Resource: https://maayanlab.cloud/chea3/

Genes (294):
Atic, Klf7, Usp40, Zap70, Ormdl1, Stat1, Lmbrd1, Inpp4a, Il1r1, Rdh10, Fzd7, Pkhd1, Cnga3, Farsb, Mreg, Ube2w, Wnt10a, Abi2, Ptpn18, Dytn, Pecr, Stradb, Itm2c, Slc39a10, Slc67a2,
Sumo1, Fam178b, Rev1, Vma22, Gulp1, Rpl37a, Hibch, Tcea1, Cd28, Npbwr1, Ica1l, Nif3l1, Stat4, Rp1, Cnnm4, Plekhb2, Rhbdd1, Fam124b, Mgat4a, Unc80, Rgs20, Bend6, Msc, Gpr55, Slc9a2,
Acadl, Sox17, Fastkd2, Ccnyl1, Cpa6, Inpp5d, Abca12, Trpa1, Armc9, Boll, Igfbp2, Vwc2l, Txndc9, Creg2, Xkr9, Hsfy2, Mpp4, Dock10, Mstn, Imp4, Tmem14a, Tnp1, Ihh, Chst10, Prex2,
Fn1, Il17f, Trpm8, Mogat1, Agfg1, Spag16, Tmeff2, Lipt1, Sema4c, Cfc1, B3gnt7, Tns1, Ncoa2, Cab39, Vil1, Plcl1, Vcpip1, Slc19a3, Unc50, Ankrd44, Sntg1, Pcmtd1, Fam135a, Nbeal1, Mdh1b,
Ptp4a1, Asnsd1, Mrps9, Rab23, Hspe1, Rims1, Satb2, Mars2, Gls, Hspd1, Creb1, Il1rl1, Slc40a1, Wdr75, Smap1, Il1r2, Inpp1, Arid5a, Col19a1, Plekhm3, Khdrbs2, Pms1, Xkr4, Cnnm3, Pikfyve,
Crispld1, Bmpr2, Mff, Epha4, Prim2, Sulf1, Nrp2, Arfgef1, Smarcal1, Oprk1, Rpl7, Lyg2, Ttll4, Cflar, Casp8, Spp2, Fzd5, Osgepl1, Sgpp2, Pth2r, Ctla4, Ikzf2, Pid1, Fhl2, Nhej1,
Ap1s3, Spats2l, Sp140, Clk1, Cps1, Ercc5, Slc9a4, Myl1, Eif5b, Fam117b, Gdap1, Efhc1, Pdcl3, Kcne4, Col4a4, Hs6st1, Rb1cc1, Pi15, Pax3, Mrpl30, Cox5b, Map4k4, Actr1b, Tgfbrap1, Ly96,
Lactb2, Rnf149, Rpl31, Cyp20a1, Dis3l2, Zdbf2, Stk17b, Kcnb2, Il18rap, Slco5a1, Ankrd23, Ndufs1, Lyg1, Sgk3, Cdk5r2, Cdk15, Ankar, Mfsd6, Icos, Scg2, Mitd1, Paqr8, Rfx8, Hecw2, Sphkap,
Pgap1, Sp100, Fam168b, Npas2, Tmem131, Col3a1, Tmbim1, St18, Xrcc5, Dst, Arhgef4, Jph1, Lypla1, Nms, Rrs1, Trip12, Il1rl2, Tram2, Uxs1, Trak2, Il18r1, Erbb4, Prdm14, Atp6v1h, Serpine2,
Gpr45, Bzw1, Tpp2, Ngef, Wdr12, Kcnq5, Ankrd39, Gigyf2, Als2, Nck2, Ogfrl1, Lonrf2, Arpc2, Ndufb3, Aox1, Col5a2, Atg16l1, Ino80d, Il17a, Neurl3, Adam23, Cspp1, Nab1, Bag2, Stau2,
Mcm3, Tsga10, Terf1, Sf3b1, Idh1, Lgsn, Wdfy1, Ccdc150, Kctd18, Lancl1, Gsta3, Slc16a14, Col4a3, Coq10b, Tmem70, Bivm, Tram1, Tbc1d8, Cul3, Eya1, Myo1b, Aff3, Carf, Lman2l, Col9a1,
Tmem182, Mrpl15, Mybl1, Cops5, Slc4a3, Adhfe1, Pard3b, Bard1, Fbxo36, Raph1, B3gat2, Dner, Dgkd, Igfbp5, Uggt1, Gtf3c3, Irs1, Phf3, Rpe
